Organism: Mus musculus
Source: MSigDB 2026.2.Mm, GO biological process

Members (21):
- Cad (carbamoyl-phosphate synthetase 2, aspartate transcarbamylase, and dihydroorotase)
- Nme1 (NME/NM23 nucleoside diphosphate kinase 1)
- Uprt (uracil phosphoribosyltransferase)
- Dck (deoxycytidine kinase)
- Tk1 (thymidine kinase 1)
- Rrm1 (ribonucleotide reductase M1)
- Uckl1 (uridine-cytidine kinase 1-like 1)
- Upp1 (uridine phosphorylase 1)
- Dhodh (dihydroorotate dehydrogenase)
- Upp2 (uridine phosphorylase 2)
- Dctd (dCMP deaminase)
- Tyms (thymidylate synthase)
- Cda (cytidine deaminase)
- Uck1 (uridine-cytidine kinase 1)
- Shmt1 (serine hydroxymethyltransferase 1 (soluble))
- Nme3 (NME/NM23 nucleoside diphosphate kinase 3)
- Uck2 (uridine-cytidine kinase 2)
- Nme2 (NME/NM23 nucleoside diphosphate kinase 2)
- Dut (deoxyuridine triphosphatase)
- Umps (uridine monophosphate synthetase)
- Rrm2 (ribonucleotide reductase M2)

Gene list: GOBP_PYRIMIDINE_NUCLEOSIDE_MONOPHOSPHATE_BIOSYNTHETIC_PROCESS
pyrimidine nucleoside monophosphate biosynthetic process
Exact source: GO:0009130
